Phenotype: decreased glyceraldehyde-3-phosphate dehydrogenase (NAD+) (phosphorylating) activity
Species: Mus musculus
Database: Mouse Genome Informatics, Mammalian Phenotype annotations of single-gene genotypes
Description: reduced ability to catalyze the reaction: D-glyceraldehyde 3-phosphate + phosphate + NAD+ = 3-phospho-D-glyceroyl phosphate + NADH + H+
Identifier: MP:0011609
Synonyms: decreased 3-phosphoglyceraldehyde dehydrogenase activity; decreased D-glyceraldehyde-3-phosphate:NAD+ oxidoreductase (phosphorylating); decreased dehydrogenase, glyceraldehyde phosphate; decreased GAPDH activity; decreased glyceraldehyde phosphate dehydrogenase (NAD); decreased glyceraldehyde-3-P-dehydrogenase activity
Parent terms: is a abnormal glyceraldehyde-3-phosphate dehydrogenase (NAD+) (phosphorylating) activity

Genes whose perturbation gives this phenotype (1):
- Gapdh (glyceraldehyde-3-phosphate dehydrogenase): Gapdh<m1Neu>/Gapdh<+> PMID:17874335; Gapdh<m2Neu>/Gapdh<+> PMID:17874335; Gapdh<m3Neu>/Gapdh<m3Neu> PMID:17874335; 7 more
